Organism: Saccharomyces cerevisiae S288C
Source: Saccharomyces Genome Database phenotype annotations

Genes whose perturbation gives this phenotype (9):
- ARO1 (pentafunctional protein ARO1p): null, classical genetics PMID:6190703
- ARO2 (bifunctional chorismate synthase/riboflavin reductase): null, classical genetics PMID:6190703
- ARO7 (chorismate mutase ARO7): null, classical genetics PMID:6190703; unspecified, classical genetics PMID:6190703
- TRP1 (phosphoribosylanthranilate isomerase TRP1): null, classical genetics PMID:6190703
- TRP2 (anthranilate synthase TRP2): null, classical genetics PMID:6190703
- TRP3 (bifunctional anthranilate synthase/indole-3-glycerol-phosphate synthase): null, classical genetics PMID:6190703
- TRP4 (anthranilate phosphoribosyltransferase): null, classical genetics PMID:6190703
- TRP5 (tryptophan synthase TRP5): null, classical genetics PMID:6190703
- TYR1 (prephenate dehydrogenase (NADP(+))): null, classical genetics PMID:6190703

Phenotype: resistance to chemicals: decreased (2-phenylethanol)
Parent terms: is a resistance to chemicals: decreased
